Disease: Burn-McKeown syndrome
Species: Caenorhabditis elegans
Database: Alliance of Genome Resources disease annotations
Description: A syndrome that is characterized by bilateral choanal atresia, cranio-facial dysmorphism, hearing loss, heart abnormalities, and short stature.
Identifier: DOID:0080695
Synonyms: bilateral choanal atresia, cardiac defects, deafness, and dysmorphic appearance; BMKS; choanal atresia - deafness - cardiac defects - dysmorphism syndrome; CHOANAL ATRESIA-HEARING LOSS-CARDIAC DEFECTS-CRANIOFACIAL DYSMORPHISM SYNDROME; TXNL4A-RELATED CONDITION
Parent terms: is a syndrome; is a Oculootofacial Dysplasia; is a Facies; is a Deafness; is a choanal atresia
Evidence codes: IEA electronic annotation

Associated genes (1):
- dib-1 (Thioredoxin-like protein): implicated via orthology, IEA based on DIB1 (Sce), TXNL4A (Hsa)
